Organism: Rattus norvegicus
Source: Gene Ontology annotations
Aspect: biological process
Evidence codes: ISO sequence orthology

Genes annotated directly (2):
- RT1-A2 (RT1 class Ia, locus A2): involved in, ISO
- Tnfrsf8 (TNF receptor superfamily member 8): involved in, ISO

GO term: positive regulation of TRAIL production
Any process that activates or increases the frequency, rate, or extent of TRAIL production.
Identifier: GO:0032759
Synonyms: up regulation of TRAIL production; up-regulation of TRAIL production; upregulation of TRAIL production
Parent terms: is a regulation of TRAIL production; is a positive regulation of tumor necrosis factor superfamily cytokine production
Regulates: positively regulates TRAIL production
